microRNA set: tRNA dimethylallyltransferase activity (GO:0052381)
Species: Homo sapiens
Database: miEAA, GO Annotations indirect mature

microRNAs (2):
hsa-miR-183-5p, hsa-miR-3615
